Disease: rhizomelic chondrodysplasia punctate type 4
Species: Xenopus tropicalis
Database: Alliance of Genome Resources disease annotations
Description: A rhizomelic chondrodysplasia punctate that has material basis in homozygous or compound heterozygous mutation in the FAR1 gene on chromosome 11p15, which is required for the conversion of fatty acyl-CoAs to fatty alcohols, causing reduction or complete loss of FAR1 activity result in peroxisomal FAR1 deficiency.
Identifier: DOID:0081243
Synonyms: FATTY ACYL-COA REDUCTASE 1 DEFICIENCY; Peroxisomal Fatty Acyl-CoA Reductase 1 Disorder; PFCRD
Parent terms: is a rhizomelic chondrodysplasia punctata; is a lipid metabolism disorder
Evidence codes: IEA electronic annotation

Associated genes (1):
- far1 (fatty acyl-CoA reductase 1): implicated via orthology, IEA based on FAR1 (Hsa)
